Gene list: xcl1
Organism: Homo sapiens
Source: Harmonizome dataset GeneRIF Biological Term Annotations
Set type: biological term
Association: gene-biological term associations from literature-supported statements describing functions of genes
Measurement: association by literature curation
chemokine (C motif) ligand 1. This antimicrobial gene encodes a member of the chemokine superfamily. Chemokines function in inflammatory and immunological responses, inducing leukocyte migration and activation. The encoded protein is a member of the C-chemokine subfamily, retaining only two of four cysteines conserved in other chemokines, and is thought to be specifically chemotactic for T cells. This gene and a closely related family member are located on the long arm of chromosome 1. [provided by RefSeq, Sep 2014] (NCBI Entrez Gene Database, 6375)

Genes (4):
- ITGAX (integrin subunit alpha X)
- THBD (thrombomodulin)
- XCL1 (X-C motif chemokine ligand 1)
- XCR1 (X-C motif chemokine receptor 1)
